Organism: Homo sapiens
Source: ChEA3 tissue library, heart
Content: genes co-expressed with the factor in samples of this tissue

Co-expressed genes (300):
TCP11X1, GEMIN8P3, AC005588.2, RP13-644M16.5, NXF2B, RP11-753G20.2, MTND1P3, PRDX3P3, NUP58P1, QTRT1P1, RP11-261B23.2, WASF1P1, USP17L24, USP17L25, USP17L26, VN1R76P, RP11-577N1.2, IMPDH1P11, RP11-203P23.2, CWH43, GJA8, MTCO1P55, RPA2P3, AKIRIN1P1, AC091813.2,
TRBV24-1, PHB1P7, AKR1D1P1, TRAPPC2P2, PGAM1P9, PPIAP10, ATP5MGP6, RPS3AP42, KRT8P28, OTOP2, C2orf78, SPDYE14, CTD-2353N24.1, DAZAP2P1, BNIP3P20, OR9A1P, CH17-53B9.2, CLUHP5, OR52Y1P, RP3-363L9.1, IL9, RP11-107K17.2, CACNG5, NPAP1P4, AC093166.2,
RP11-351I21.7, RP11-353J17.3, TCP11X2, VDAC1P12, RP11-746P2.3, PROP1, CH17-262O2.2, TMEM174, RPS3P1, SRPK2P1, PRL, UNGP3, RPL5P16, MTCO1P20, NEBL, OR52R1, CAPSL, IGHV3-35, HINT2P1, AP000438.4, OR51I2, RP6-22P16.1, MYL6P4, TMPRSS11F, RP11-639F1.3,
TMEM248P1, RP11-286B5.1, RP11-445P17.6, CTD-2561J22.1, FABP5P4, USP17L17, RP11-119F7.6, FTLP12, NDUFB4P2, USP17L22, HMGB3P21, SGO1P1, ZAN, ATP5MC1P3, SNRPCP8, SRD5A3P1, RPL21P109, FCF1P6, CST9LP2, AC105443.2, RP11-366M4.14, RP1-154J13.3, RP11-959F10.4, GNAT1, TOMM22P4,
IL2, AC073072.6, RP11-846F4.10, RPL7P29, KRTAP3-1, IGLV4-3, OR51A3P, IGKV2OR2-7, IGKV2OR2-7D, ACTR3P3, GJA10, NMNAT1P3, OR51F2, CTD-2049O17.1, RP11-655M14.14, FAM47A, PHB1P16, KRT8P43, OR56A3, OR51F1, CTD-2060C23.1, AC009474.1, MRPL2P1, RAB19, CTC-490E21.13,
FAM8A4P, DASS-23B5.2, MRGPRG, AC011155.1, RP11-115A14.1, RPSAP37, NDUFB11P1, KLK9, AC008173.1, RP11-768G7.1, CYP4A44P, RP11-185O21.1, OR51T1, RP3-412A9.15, GSTM5P1, RP11-317B3.2, ZNF861P, MTCYBP28, RP11-384B12.3, SULT1C3, NOP56P2, OR51A4, CTD-2319I12.9, TAS2R38, RPL6P7,
FGFR3P6, RP11-263C16.2, NUDT19P3, RPA2P1, RPS3AP35, CTD-2014N11.1, IGKV2OR2-8, RP11-811I15.1, RP11-689E3.2, FDPSP8, CTC-260E6.12, SUMO2P18, VSX2, SEPTIN7P8, RP13-644M16.1, IGKV1OR2-1, C6orf118, CHCHD3P1, OR51N1P, RP11-459D22.1, RP11-403E24.1, RP1-215K18.4, RP11-97F8.1, CCNT2P1, TEX13B,
RP5-1155K23.4, TBC1D3F, OR13D2P, RP1-20N2.7, RP11-151G12.2, PPP1R1AP1, OR51G2, RP13-461N9.2, NYX, RP11-487E1.2, RP11-417B4.3, RP11-74K11.1, RP11-560G2.2, NRBF2P4, RPL30P12, NXPE2P1, RP11-424M22.1, RP11-447H19.4, OR2A3P, OR51A8P, RP11-94P11.3, IGHJ2, RP11-373A6.1, RP11-323A7.1, RP4-562J12.1,
NANOGP9, OR5AO1P, AC092646.1, HOXD12, WBP2P1, NIFKP6, MTND4P34, KCTD10P1, CTC-338M12.13, REG1B, CRYGFP, IGLCOR22-1, RP1-139D8.6, SERPINB8P1, VENTXP3, GAPDHP34, CH507-254M2.6, ENSAP1, RP11-138C24.2, MMP26, CALML5, RP11-427E4.1, RP11-388E23.3, PRYP6, UNC93B5,
OR5AM1P, OR1D5, AC010975.2, VTI1BP3, RP11-747H12.5, SUB1P2, ADAD1P2, SLC22A24, RP1-154J13.2, GLDCP1, SNRPCP6, MTCO2P19, RP11-169K19.1, SALL1P1, OR7E10P, NMNAT1P2, OR5P4P, FAM8A5P, IFNK, RP11-757C15.4, CRYZP2, OR52E5, TRMT112P6, NKX2-4, GCNT1P1,
NDFIP1P1, BAGE5, INS, RP11-98H4.1, RP11-1037D22.1, RP3-348I23.3, RP4-717I23.2, RP11-580P21.1, LCE1F, AC066692.3, RP11-123C5.5, RP11-526I8.2, CTB-52I2.3, SPACA5B, MTND1P19, CTA-326K9.1, IFNNP, MRPS35P3, RP11-524C21.1, IGKV3D-7, RPS3AP54, RP13-210D15.1, RP11-973N13.5, RPL7P39, OR7E122P,
RP11-69I13.1, RP1-85D24.3, RP11-77P16.3, DEFB108B, RP11-167N4.4, CTC-422A18.1, NDUFS5P1, OR51B3P, LL0XNC01-220B11.1, RP4-743O11.1, GALP, AC008171.1, RP11-746P2.6, CTD-2325K12.1, AC005237.2, TRBV7-4, OR52L2P, TRAJ22, HSPE1P14, EIF4EBP2P3, RP11-30K9.7, RP11-1379J22.7, PCNPP4, CLPSL1, CISD1P1

Transcription factor: ZNF648 (zinc finger protein 648)
